# regulation of histone H3-K9 acetylation (GO:2000615)

Organism: Homo sapiens
Source: miEAA, GO Annotations indirect mature

microRNAs (44):
- hsa-miR-4290
- hsa-miR-939-5p
- hsa-miR-1252-5p
- hsa-miR-6503-5p
- hsa-miR-6825-5p
- hsa-miR-765
- hsa-miR-675-5p
- hsa-miR-3150a-3p
- hsa-miR-766-5p
- hsa-miR-6782-3p
- hsa-miR-1184
- hsa-let-7a-5p
- hsa-miR-4667-5p
- hsa-miR-4710
- hsa-miR-4756-3p
- hsa-miR-6876-5p
- hsa-miR-8089
- hsa-miR-124-3p
- hsa-miR-3175
- hsa-miR-4286
- hsa-miR-6783-5p
- hsa-miR-2467-3p
- hsa-miR-4476
- hsa-miR-4700-5p
- hsa-miR-5004-5p
- hsa-miR-7106-5p
- hsa-miR-1205
- hsa-miR-4714-3p
- hsa-miR-26b-5p
- hsa-miR-1224-5p
- hsa-miR-4751
- hsa-miR-4527
- hsa-miR-7855-5p
- hsa-miR-3678-3p
- hsa-miR-125a-5p
- hsa-miR-335-5p
- hsa-miR-3158-5p
- hsa-miR-17-3p
- hsa-miR-3179
- hsa-miR-3154
- hsa-miR-4536-5p
- hsa-miR-4533
- hsa-miR-1343-5p
- hsa-miR-6763-5p
